# Lymphomatous thyroiditis

Organism: Homo sapiens
Source: Enrichr library Rare Diseases GeneRIF Gene Lists
Set type: genes associated with a disease
Resource: https://www.ncbi.nlm.nih.gov/gene/about-generif

Genes (178):
ABCB1, ACE, ADCYAP1, ADIPOQ, AGER, AIRE, AJAP1, AKT1, ALDH2, AP3M1, APOE, APP, ATP10A, ATP2C1, BACE1, BCHE, BDNF, BIK, BLK, BRAF, CALR, CCL22, CD19, CD274, CD38,
CD40, CD72, CDKN1B, CFLAR, CFTR, CHI3L1, COL4A5, COL7A1, CSF3, CTLA4, CXCL10, CXCR3, DIO2, DNASE1, DNM2, DPP4, DPYSL2, DPYSL3, DRD3, DRD4, DTNBP1, EDN1, EPHB1, ERBB2, EZH2,
FABP3, FABP5, FABP7, FAM167A, FAS, FASLG, FCGR2B, FCRL3, FMR1, FOXP3, FZD3, GCNT1, GRIN2A, HGF, HIF1A, HLA-A, HLA-B, HLA-DQA1, HLA-DQB1, HLA-DRB1, HMOX1, HRAS, ICOS, IFIH1, IFNG,
IL10, IL12B, IL16, IL17A, IL18, IL1B, IL22, IL23R, IL4, IL6, IL6R, IRF5, KALRN, KLF5, KRAS, KRT19, KRT5, LAMC1, LGALS3, LILRA2, LILRB1, LIPG, LTA, MAPT, MBL2,
MET, MIF, MIR125A, MIR155, MIR200A, MUC1, MYH9, NDE1, NOS1, NOS2, NPTX2, NR1H3, NRAS, NRG1, NRGN, NUCB2, OGG1, OXTR, PCNT, PDCD1, PDE8B, PDLIM5, PDSS2, PI4KA, PICK1,
PLA2G6, PLXNA2, PON1, PRKCB, PSEN1, PTGDR2, PTPN22, PTPRC, RET, RYR3, S100A8, S100A9, SELENOS, SHMT1, SLC26A4, SLC5A5, SNAP25, SNCA, SNCB, SPP1, ST6GAL1, STAT1, STAT3, STAT4, STX1A,
TAP2, TARDBP, TBX21, TF, TG, TGFB1, TLR4, TLR7, TNF, TNFAIP3, TNFRSF11B, TNFRSF1B, TNFSF13B, TNIP1, TP53, TPO, TSHB, TSHR, TYMS, UNC5C, VAMP2, VDR, VEGFA, WWC1, XBP1,
YWHAE, ZFAT, ZNF804A
